microRNA set: AUAAAGU
Species: Mus musculus
Database: miEAA, miRBase Seed family mature

microRNAs (1):
mmu-miR-142a-5p
